Fanconi anemia complementation group E
Mus musculus, Alliance of Genome Resources disease annotations

A Fanconi anemia that has material basis in homozygous mutation in the FANCE gene on chromosome 6p22-p21.

Identifier: DOID:0111084
Synonyms: FACE; FANCE; FANCE-RELATED CONDITION
Parent terms: is a autosomal recessive disease; is a Fanconi anemia
Evidence codes: IEA electronic annotation

Associated genes (1):
- Fance (Fanconi anemia, complementation group E): implicated via orthology, IEA based on FANCE (Hsa)
